Organism: Rattus norvegicus
Source: Gene Ontology annotations
Aspect: molecular function
Evidence codes: ISO sequence orthology; ISS sequence or structural similarity

Genes annotated directly (1):
- Park7 (Parkinsonism associated deglycase): enables, ISS; ISO

GO term: L-dopa decarboxylase activator activity
Interacts with and increases L-dopa decarboxylase activity.
Identifier: GO:0036478
Synonyms: DDC activator activity
Parent terms: is a enzyme activator activity
